Gene set: GOBP_INSULIN_METABOLIC_PROCESS
Species: Homo sapiens
Database: MSigDB 2026.2.Hs, GO biological process
Description: insulin metabolic process
Exact source: GO:1901142

Members (14):
CEACAM1 CELA2A CELA2B CTSD ERN1 ERO1B IDE NLGN2 P4HB PCSK1 PCSK2 SLC30A5 SLC30A8 YIPF5
